Set: Aplasia Cutis Congenita
Species: Homo sapiens
Database: Enrichr library GeDiPNet 2023
Set type: genes associated with a disease
Resource: http://gedipnet.bicnirrh.res.in/

Genes (35):
ALX4, ARHGAP31, ATP6V1B2, ATRX, B9D1, BMS1, COL17A1, COL7A1, COX7B, DLL4, DOCK6, DSP, EOGT, GJB6, GLI3, HSPA9, ITGA6, ITGB4, KCTD1, KRAS, LAMA3, LAMB3, LAMC2, LETM1, MCTP2,
MSX2, NELFA, NOTCH1, NSD2, PLEC, RBPJ, RHOA, TAF1, TFAP2A, UBR1
